Organism: Homo sapiens
Source: miEAA, miRTarBase mature

microRNAs (14):
- hsa-miR-8077
- hsa-miR-7160-5p
- hsa-miR-4663
- hsa-miR-6728-3p
- hsa-miR-496
- hsa-miR-5701
- hsa-miR-526b-5p
- hsa-miR-3692-5p
- hsa-miR-431-5p
- hsa-miR-6071
- hsa-miR-92a-3p
- hsa-miR-93-3p
- hsa-miR-4424
- hsa-miR-511-5p

microRNA set: GPR89A
